Organism: Mus musculus
Source: DIANA-TarBase v9

Targets supported by HITS-CLIP (8):
- Fbxw2 (F-box and WD-40 domain protein 2)
- Med25 (mediator complex subunit 25)
- Prkar2a (protein kinase, cAMP dependent regulatory, type II alpha)
- Cul2 (cullin 2)
- Igf2bp1 (insulin-like growth factor 2 mRNA binding protein 1)
- Rbm27 (RNA binding motif protein 27)
- Wbp1l (WW domain binding protein 1 like)
- Cops6 (COP9 signalosome subunit 6)

microRNA: mmu-miR-6909-5p
